Organism: Dictyostelium discoideum
Source: Gene Ontology annotations
Aspect: molecular function
Evidence codes: EXP inferred from experiment; IEA electronic annotation

Genes annotated directly (2):
- ddo-1 (D-amino-acid:oxygen oxidoreductase): enables, EXP PMID:29740415; IEA
- ddo-2 (D-amino-acid:oxygen oxidoreductase): enables, EXP PMID:29740415; IEA

GO term: glycine oxidase activity
Catalysis of the reactions: (1) glycine + H2O + O2 = glyoxylate + NH4+ + H2O2; (2) D-alanine + H2O + O2 = pyruvate + NH4+ + H2O2; (3) sarcosine + H2O + O2 = glyoxylate + methylamine + H2O2; (4) N-ethylglycine + H2O + O2 = glyoxylate + ethylamine + H2O2.
Identifier: GO:0043799
Synonyms: glycine:oxygen oxidoreductase (deaminating)
Parent terms: is a D-amino-acid oxidase activity
